# ring gland

Organism: Drosophila melanogaster
Source: FlyBase phenotype annotations (phenotypic class, or the anatomical structure affected)

A cluster that surrounds the aorta, dorsal to the esophagus. It is composed of the corpus allatum (CA), corpus cardiacum (CC) and the prothoracic gland in the larva and the CA, CC and hypocerebral ganglion in the adult (Hartenstein, 1993). In the larva it is found anterior to the brain (Dai and Gilbert, 1991). The gland migrates posteriorly during pupal stages and the larval prothoracic gland degenerates (Dai and Gilbert, 1991). In the adult it is found posterior to the brain, just anterior to the proventriculus (Nassel and Zandawala, 2020).

Genes whose perturbation gives this phenotype (11):
- AGBE (1,4-Alpha-Glucan Branching Enzyme): Agbe<FCF-> (somatic clone, third instar larval stage) PMID:31784520
- br (broad): br<npr-4>
- corto (corto): corto<420> PMID:9463384
- dlg1 (discs large 1): dlg1<8>
- Elp6 (Elongator complex protein 6): Elp6<05137> (third instar larval stage) PMID:22645656
- gl (glass): gl<2> PMID:17070515
- l(1)air16 (lethal aberrant immune response 16): l(1)air16<c> PMID:1907895; l(1)air16<b> PMID:1907895
- Marf (Mitochondrial assembly regulatory factor): Marf<B> PMID:25313867
- mr (morula): mr<unspecified> PMID:9342047
- Pen (Pendulin): oho31<k14401b> (larval stage) PMID:7790349
- woc (without children): woc<rgl> PMID:10993670

Further genes annotated to more specific terms (14):
- RpS6 (Ribosomal protein S6)
- E(spl)m8-HLH (Enhancer of split m8, helix-loop-helix)
- Fas2 (Fasciclin 2)
- l(2)gl (lethal (2) giant larvae)
- gt (giant)
- ecd (ecdysoneless)
- mama (maternal metaphase arrest)
- N (Notch)
- adp (adipose)
- Kdm5 (Lysine demethylase 5)
- ap (apterous)
- Scr (Sex combs reduced)
- Delta (delta)
- Su(var)3-7 (Suppressor of variegation 3-7)

Identifier: FBbt:00001722
Parent terms: is a anatomical cluster; is a endocrine system component
Child terms with annotated genes: retrocerebral complex (9); larval ring gland (13); adult ring gland (3)
